GO term: cellular response to dimethyl sulfoxide
Species: Rattus norvegicus
Database: Gene Ontology annotations
Description: Any process that results in a change in state or activity of a cell (in terms of movement, secretion, enzyme production, gene expression, etc.) as a result of a dimethyl sulfoxide stimulus.
Identifier: GO:1904620
Synonyms: cellular response to DMSO
Parent terms: is a cellular response to chemical stimulus; is a response to dimethyl sulfoxide
Aspect: biological process
Evidence codes: IEP expression pattern

Genes annotated directly (1):
- Myc (MYC proto-oncogene, bHLH transcription factor): involved in, IEP PMID:12873812
